# GO0005815 microtubule organizing center

Organism: Mus musculus
Source: miEAA, miRWalk GO mature

microRNAs (5):
mmu-miR-15a-5p, mmu-miR-340-5p, mmu-miR-466h-5p, mmu-miR-9-5p, mmu-miR-7b-5p
